myopia
Xenopus tropicalis, Alliance of Genome Resources disease annotations

A refractive error characterized by the inability to see farther objects clearly.

Identifier: DOID:11830
Synonyms: myopias; near-sightedness; nearsightedness; near vision; short-sightedness
Parent terms: is a refractive error
Child terms with annotated genes: congenital stationary night blindness (16); joint laxity, short stature, and myopia (1); Donnai-Barrow syndrome (1); multiple epiphyseal dysplasia with myopia and deafness (1); Cohen syndrome (3); degenerative myopia (2); High Myopia (1)
Evidence codes: IEA electronic annotation

Associated genes (23):
- adora2a (adenosine A2a receptor): implicated via orthology, IEA based on Adora2a (Mmu)
- arr3 (arrestin 3, retinal (X-arrestin)): implicated via orthology, IEA based on ARR3 (Hsa)
- col1a1 (collagen, type I, alpha 1): implicated via orthology, IEA based on COL1A1 (Hsa)
- col2a1 (collagen, type II, alpha 1): implicated via orthology, IEA based on COL2A1 (Hsa)
- cpsf1 (cleavage and polyadenylation specific factor 1): implicated via orthology, IEA based on CPSF1 (Hsa)
- fbn1 (fibrillin 1): implicated via orthology, IEA based on FBN1 (Hsa)
- hgf (hepatocyte growth factor): implicated via orthology, IEA based on HGF (Hsa)
- igf1 (insulin like growth factor 1): implicated via orthology, IEA based on IGF1 (Hsa)
- lama2 (laminin subunit alpha 2): implicated via orthology, IEA based on LAMA2 (Hsa)
- loxl3 (lysyl oxidase like 3): implicated via orthology, IEA based on LOXL3 (Hsa)
- lrp2 (LDL receptor related protein 2): implicated via orthology, IEA based on lrp2a (Dre)
- lrpap1 (LDL receptor related protein associated protein 1): implicated via orthology, IEA based on LRPAP1 (Hsa), lrpap1 (Dre)
- lum (lumican): implicated via orthology, IEA based on LUM (Hsa), lum (Dre)
- mmp2 (matrix metallopeptidase 2): implicated via orthology, IEA based on MMP2 (Hsa)
- p4ha2 (prolyl 4-hydroxylase, alpha polypeptide 2): implicated via orthology, IEA based on P4HA2 (Hsa)
- parl (presenilin associated, rhomboid-like): implicated via orthology, IEA based on PARL (Hsa)
- pax6 (paired box 6): implicated via orthology, IEA based on PAX6 (Hsa)
- primpol (primase and DNA directed polymerase): implicated via orthology, IEA based on PRIMPOL (Hsa)
- rasgrf1 (Ras protein specific guanine nucleotide releasing factor 1): implicated via orthology, IEA based on RASGRF1 (Hsa)
- sco2 (synthesis of cytochrome C oxidase 2): implicated via orthology, IEA based on SCO2 (Hsa)
- slc39a5 (solute carrier family 39 (zinc transporter), member 5): implicated via orthology, IEA based on SLC39A5 (Hsa)
- vdr (vitamin D receptor): implicated via orthology, IEA based on VDR (Hsa)
- znf644 (zinc finger protein 644): implicated via orthology, IEA based on ZNF644 (Hsa)

Further genes annotated to more specific terms (22):
- cabp4 (calcium binding protein 4)
- cacna1f (calcium channel, voltage-dependent, L type, alpha 1F subunit)
- gnat1 (guanine nucleotide binding protein (G protein), alpha transducing activity polypeptide 1)
- gnb3 (guanine nucleotide binding protein (G protein), beta polypeptide 3)
- gpr179 (G protein-coupled receptor 179)
- grk1 (G protein-coupled receptor kinase 1)
- grm8l (glutamate receptor, metabotropic 8 like)
- gucy2d (guanylate cyclase 2D, membrane (retina-specific))
- gzf1 (GDNF inducible zinc finger protein 1)
- lrit3 (leucine-rich repeat, Ig-like and transmembrane domains 3)
- mhc2-dab (major histocompatibility complex, class II, DA beta)
- nyx (nyctalopin)
- pde6b (phosphodiesterase 6B)
- rho (rhodopsin)
- sag (S-antigen visual arrestin)
- slc24a1 (solute carrier family 24 member 1)
- slitrk6 (SLIT and NTRK like family member 6)
- trpm1 (transient receptor potential cation channel subfamily M member 1)
- trpv3 (transient receptor potential cation channel, subfamily V, member 3)
- vps13a (vacuolar protein sorting 13 homolog A)
- vps13b (vacuolar protein sorting 13 homolog B)
- vps13c (vacuolar protein sorting 13 homolog C)
